Phenotype: Marcus Gunn pupil
Species: Homo sapiens
Database: Human Phenotype Ontology gene annotations
Description: An aberrant pupillary response characterized by (i) Constriction of pupils of both eyes when the light stimulus is applied to the normal eye, and (ii) Dilatation of pupils of both eyes when the light stimulus is rapidly transferred from the normal eye (after brief light exposure to the normal eye) to the affected eye.
Identifier: HP:0200057
Synonyms: Relative afferent pupil defect; Relative afferent pupillary defect
Parent terms: is a Abnormal optic nerve morphology

Genes with this phenotype in their diseases (1):
- SH3BP2 (SH3 domain binding protein 2): cherubism (OMIM:118400)
